Organism: Drosophila melanogaster
Source: FlyEnrichr library GO Biological Process GeneRIF
Set type: genes linked to the term through PubMed papers that mention both

Genes (10):
- Arf1 (ADP ribosylation factor 1)
- Parp1 (Poly-(ADP-ribose) polymerase 1)
- sesB (stress-sensitive B)
- asrij (asrij)
- Khc (Kinesin heavy chain)
- garz (gartenzwerg)
- alphaTub67C (alpha-Tubulin at 67C)
- Kat60 (Katanin 60)
- Arl1 (ADP ribosylation factor-like 1)
- 192347

Gene list: ADP transport (GO:0015866)
